FOXA2 (forkhead box A2)
Homo sapiens, ChEA3 tissue library, hematopoietic

Content: genes co-expressed with the factor in samples of this tissue

Co-expressed genes (300):
CSAG4, RP11-31H15.2, KRT8P11, GPR15LG, DUXAP6, ELOA3BP, OR6V1, RP11-146E13.5, RFPL4AP1, AC018641.7, RP11-263F14.3, RP11-462H3.2, PRAMEF8, GAST, OR2J2, ADAM24P, NKX1-1, MROH2B, OSBPL9P4, AC002069.6, IL22RA1, SPRR4, OR2L3, ASS1P7, YR211F11.2,
OR4X1, RP11-536P16.4, GAS2L1P1, OR51A2, NMNAT1P5, ELSPBP1, OR2V2, RAB5CP2, RP1-154J13.3, RP11-536P16.8, RP1-215K18.4, RP11-21I4.2, MEMO1P4, RP11-54P19.1, LA16C-60H5.7, CH17-118O6.4, IGLVVI-25-1, GCNT1P4, UBE2MP1, OR2H4P, OR51F5P, SPMAP2, GPR6, ZNF859P, CCT8L2,
GREP1, OR52J2P, KLHL38, OR2L5, OR10D1P, FOXN3P1, RP11-402P6.3, RP11-402P6.4, HSD3BP5, BCL9P1, RPL5P21, RP11-1379J22.7, COX6B1P6, APCS, AC097463.1, CGB3, NEUROD6, CTC-320C6.1, CYP26A1, AC004945.1, RP11-719N22.1, RP11-598O8.1, FAM187B, ZNF402P, RP11-444B24.2,
ASB9P1, SNCB, OR51F4P, RP11-521C20.1, RP11-1H8.6, AC024082.3, AKR1B10P1, RP1-153P14.3, DGAT2L6, RP11-707E21.1, OR52B4, HAO2, BARHL1, PPP1R26P4, RP11-566K19.11, OPN4, OR51T1, VN1R79P, P2RX2, ZNF733P, OR7E155P, RP11-432M8.14, RP11-959F10.4, SRD5A3P1, RP4-808O4.2,
RBMXL3, BTN1A1, SNX18P1Y, ARHGAP23P1, PRAMEF12, RP5-1158E12.2, FGF20, RCN1P1, VN1R68P, OSBPL9P3, NPM1P14, RP11-74D3.2, RNASEH1P2, OR11G2, MTCO2P6, RP11-49I11.2, SMPD4P2, HS6ST1P1, AWAT1, UGT2B10, OTOL1, TCP10L2, ATOH1, CTB-60B18.10, RP11-983G14.5,
TUBA3E, OR8G5, RP11-497J7.1, RP11-493G17.4, KRT6C, ZNF285CP, NMNAT1P4, OR13C4, PPM1AP1, KNCN, ZSCAN12P1, RP11-399D15.1, APOBEC3AP1, B3GNT3, FOLR1, RP11-496I2.5, IGLV3-26, PRSS54, RP5-837I24.1, OR4C45, RP11-390F10.3, PPP1R1AP2, SLC25A2, TBC1D21, OR2L2,
PRDX1, CTB-50L17.2, RP11-107P7.6, AC013268.3, CFHR4, C19orf48P, AC226119.4, RP11-136C24.3, MTAPP1, PRAC2, SCN10A, AC004066.2, CIMIP1, UST, LRRC38, SLC13A2, ACE2, TP73, SPATA31A6, OR51G2, KLF17P1, OR9Q2, BNC1, OR2L1P, SDR16C5,
SPATA31D1, SP3P, TRPM5, FEZF1, SCGB2A1, MMP20, RP11-304C16.2, RP11-289A15.1, DNAJB3P, RP11-166J5.1, FTH1P11, RP11-143E21.1, OR13D2P, OR1M1, ASAH2, RNF112, DPP9, PCDHB7, RP11-748H22.2, HMGN1P36, SPRR1B, RBMX, RP13-39P12.2, VN1R20P, OR2T35,
GCSHP2, TBC1D3JP, ZBTB12BP, AC000095.9, RP5-875O13.6, RP11-431K24.2, RP11-255I10.1, RP11-551G24.3, CYP2D7, RP11-815J4.7, SMIM2, KCNA10, FRG2LP, GRPEL2P3, OR4V1P, BEND3P2, CT476828.21, CT476828.5, RP11-674I16.1, PLEKHB1, CALB1, IGHV1OR21-1, SNHG32, FAM90A17, ZNF962P,
ABCB10P3, KCNJ4, SALL1P1, LIN28AP1, USP17L1, MYOCD, CHRNA4, RP1-203P18.1, RP11-129B9.2, PADI6, ZBED1P1, SCAND3, NOC2LP1, RHBDF1P1, MUC20P1, BIN2P2, SLC25A47, UMOD, TUBA3GP, ACTN2, RP11-651J20.1, RPTN, SOWAHB, ALG1L8P, AC090945.1,
OR11H13P, SLC22A13, RABGGTB, EXOC3L1, GMNC, OR4A40P, AC092573.2, ST13P21, RP11-120I21.3, THSD7B, MYOC, ABCG4, AC004386.4, C17orf78, ROR2, RP11-382N13.3, CMYA5, C3P1, CCM2L, CH17-164J11.1, PRAMEF25, OR3A2, RP1-106C24.1, RP1-142F18.2, OR8T1P,
MYO7A, MARK2P10, H1-8, CICP9, MMP15, GAPDHP38, CTD-2265D6.2, OR51D1, SLC2A3P2, SLC35G6, PROP1, AC084121.17, FCRLB, KRT85, HOMER2P2, NDUFS7, PHB1P1, SPATA31E3P, GFY, RP11-424C20.2, HABP2, VHLL, RP5-1136G2.1, AC091493.1, CTD-2135J3.4
